guanylate cyclase complex, soluble
Rattus norvegicus, Gene Ontology annotations

Complex that possesses guanylate cyclase activity and is not bound to a membrane.

Identifier: GO:0008074
Parent terms: is a catalytic complex; part of cytosol
Aspect: cellular component
Evidence codes: IBA biological aspect of ancestor; IDA direct assay; IEA electronic annotation; ISO sequence orthology; ISS sequence or structural similarity; TAS traceable author statement

Genes annotated directly (3):
- Gucy1a1 (guanylate cyclase 1 soluble subunit alpha 1): part of, TAS PMID:12441354; IDA PMID:17098738; IBA; ISO
- Gucy1a2 (guanylate cyclase 1 soluble subunit alpha 2): part of, ISS; IBA; ISO
- Gucy1b1 (guanylate cyclase 1 soluble subunit beta 1): part of, IDA PMID:17098738; IBA; IEA; ISO
